posterior polymorphous corneal dystrophy 2
Xenopus tropicalis, Alliance of Genome Resources disease annotations

A posterior polymorphous corneal dystrophy that has material basis in heterozygous mutation in the COL8A2 gene on chromosome 1p34.3.

Identifier: DOID:0110856
Synonyms: PPCD2
Parent terms: is a autosomal dominant disease; is a posterior polymorphous corneal dystrophy
Evidence codes: IEA electronic annotation

Associated genes (1):
- col8a2 (collagen, type VIII, alpha 2): implicated via orthology, IEA based on COL8A2 (Hsa)
